Phenotype: Delayed eruption of teeth
Species: Homo sapiens
Database: Human Phenotype Ontology gene annotations
Description: Delayed tooth eruption, which can be defined as tooth eruption more than 2 SD beyond the mean eruption age.
Identifier: HP:0000684
Synonyms: Delayed dental development; Delayed dental eruption; Delayed eruption; Delayed teeth eruption; Delayed tooth eruption; Eruption, delayed
Parent terms: is a Abnormality of dental eruption
Child terms with annotated genes: Delayed eruption of primary teeth (18); Delayed eruption of permanent teeth (36)

Genes with this phenotype in their diseases (157):
- ABCA5: Gingival fibromatosis-hypertrichosis syndrome (ORPHA:2026, frequent)
- ACP5: Spondyloenchondrodysplasia (ORPHA:1855, occasional)
- ADAMTS3: Hennekam syndrome (ORPHA:2136, very frequent)
- AMER1 (APC membrane recruitment protein 1): Osteopathia striata-cranial sclerosis syndrome (ORPHA:2780, frequent)
- AMMECR1: midface hypoplasia, hearing impairment, elliptocytosis, and nephrocalcinosis (OMIM:300990)
- ANAPC1: Rothmund-Thomson syndrome type 1 (ORPHA:221008, occasional)
- ANTXR1: GAPO syndrome (ORPHA:2067, very frequent)
- ARID1A: Coffin-Siris syndrome (ORPHA:1465, frequent); intellectual disability, autosomal dominant 14 (OMIM:614607, 2/2)
- ARID1B: Coffin-Siris syndrome 1 (OMIM:135900); Coffin-Siris syndrome (ORPHA:1465, frequent)
- ARID2: Coffin-Siris syndrome (ORPHA:1465, frequent); Coffin-Siris syndrome 6 (OMIM:617808, 2/2)
- ARSB: mucopolysaccharidosis type 6 (OMIM:253200, 16/28)
- ATP6V0A2: Wrinkly skin syndrome (ORPHA:2834, very frequent); wrinkly skin syndrome (OMIM:278250)
- BCOR: Oculofaciocardiodental syndrome (ORPHA:2712, very frequent); Microphthalmia, Lenz type (ORPHA:568, occasional); microphthalmia, syndromic 2 (OMIM:300166, 3/3)
- BRD4: Cornelia de Lange syndrome (ORPHA:199, very frequent)
- CCBE1: Hennekam syndrome (ORPHA:2136, very frequent); Hennekam lymphangiectasia-lymphedema syndrome 1 (OMIM:235510)
- CCDC8: 3M syndrome (ORPHA:2616, frequent)
- CDH11: Teebi hypertelorism syndrome 2 (OMIM:619736, 3/19); Elsahy-Waters syndrome (OMIM:211380, 1/1)
- CHD7: CHARGE syndrome (ORPHA:138, frequent)
- CHST3 (carbohydrate sulfotransferase 3): CHST3-related skeletal dysplasia (ORPHA:263463, frequent); spondyloepiphyseal dysplasia with congenital joint dislocations (OMIM:143095)
- CILK1: Cranioectodermal dysplasia 6 (OMIM:621337, 1/1)
- CLCN7: Autosomal recessive malignant osteopetrosis (ORPHA:667, very frequent)
- CPLX1: Wolf-Hirschhorn syndrome (ORPHA:280, frequent)
- CRTAP: Cole-Carpenter syndrome (ORPHA:2050, very frequent)
- CTBP1 (C-terminal binding protein 1): Wolf-Hirschhorn syndrome (ORPHA:280, frequent)
- CTNNB1: Osteopathia striata-cranial sclerosis syndrome (ORPHA:2780, frequent)
- CUL7: 3M syndrome (ORPHA:2616, frequent)
- CYP27B1 (cytochrome P450 family 27 subfamily B member 1): vitamin D-dependent rickets, type 1A (OMIM:264700, 1/1); Hypocalcemic vitamin D-dependent rickets (ORPHA:289157, occasional)
- CYP2R1: Hypocalcemic vitamin D-dependent rickets (ORPHA:289157, occasional)
- DMP1: Autosomal recessive hypophosphatemic rickets (ORPHA:289176, very frequent)
- DNA2: Rothmund-Thomson syndrome type 4 (OMIM:620819, 1/6)
- DNAJC21: Shwachman-Diamond syndrome (ORPHA:811, very rare)
- DPF2: Coffin-Siris syndrome (ORPHA:1465, frequent)
- DPYD: Dihydropyrimidine dehydrogenase deficiency (ORPHA:1675, occasional)
- DVL1: autosomal dominant Robinow syndrome 1 (OMIM:180700)
- DYNC2LI1: Ellis-Van Creveld syndrome (ORPHA:289, occasional)
- EDA: X-linked hypohidrotic ectodermal dysplasia (ORPHA:181, very frequent); Oligodontia (ORPHA:99798, frequent)
- EDA2R: X-linked hypohidrotic ectodermal dysplasia (ORPHA:181, very frequent)
- EDARADD: Oligodontia (ORPHA:99798, frequent)
- EFL1: Shwachman-Diamond syndrome (ORPHA:811, very rare)
- ELMO2: Ramon syndrome (ORPHA:3019, frequent)
- ENPP1: Autosomal recessive hypophosphatemic rickets (ORPHA:289176, very frequent)
- ERCC6 (ERCC excision repair 6, chromatin remodeling factor): cerebrooculofacioskeletal syndrome 1 (OMIM:214150, 2/3)
- EVC (EvC ciliary complex subunit 1): Ellis-Van Creveld syndrome (ORPHA:289, occasional); Ellis-van Creveld syndrome (OMIM:225500)
- EVC2: Ellis-Van Creveld syndrome (ORPHA:289, occasional); Ellis-van Creveld syndrome (OMIM:225500)
- FAM20A: Enamel-renal syndrome (ORPHA:1031, very frequent)
- FAT4: Hennekam syndrome (ORPHA:2136, very frequent)
- FGD1: Aarskog-Scott syndrome (ORPHA:915, occasional)
- FGF3: Otodental syndrome (ORPHA:2791, frequent)
- FGFR1 (fibroblast growth factor receptor 1): osteoglophonic dysplasia (OMIM:166250, 1/5); Oligodontia (ORPHA:99798, frequent)
- FGFR2: Apert syndrome (ORPHA:87, frequent); Apert syndrome (OMIM:101200)
- FLNA: frontometaphyseal dysplasia 1 (OMIM:305620); Melnick-Needles syndrome (ORPHA:2484, frequent); Melnick-Needles syndrome (OMIM:309350)
- FOSL2: aplasia cutis-enamel dysplasia syndrome (OMIM:620789, 1/11)
- GDF5: Angel-shaped phalango-epiphyseal dysplasia (ORPHA:63442, frequent)
- GHR: Laron syndrome (ORPHA:633, very frequent)
- GINS3: Meier-Gorlin syndrome 9 (OMIM:621512, 1/1)
- GJA1 (gap junction protein alpha 1): oculodentodigital dysplasia, autosomal recessive (OMIM:257850, 2/2)
- GLI1: Ellis-Van Creveld syndrome (ORPHA:289, occasional)
- GNAS: Pseudohypoparathyroidism type 1B (ORPHA:94089, frequent); pseudopseudohypoparathyroidism (OMIM:612463); pseudohypoparathyroidism type 1C (OMIM:612462); 3 more
- GNB2: neurodevelopmental disorder with hypotonia and dysmorphic facies (OMIM:619503, 2/13)
- GREM2: Oligodontia (ORPHA:99798, frequent)
- GRHL2: nail and teeth abnormalities-marginal palmoplantar keratoderma-oral hyperpigmentation syndrome (OMIM:616029, 6/6)
- HDAC4: neurodevelopmental disorder with central hypotonia and dysmorphic facies (OMIM:619797, 2/6)
- HDAC8: Cornelia de Lange syndrome (ORPHA:199, very frequent)
- IDS: mucopolysaccharidosis type 2 (OMIM:309900)
- IGF1: Growth delay due to insulin-like growth factor type 1 deficiency (ORPHA:73272, frequent)
- IKBKG: Incontinentia pigmenti (ORPHA:464, frequent); incontinentia pigmenti (OMIM:308300)
- IL11RA: craniosynostosis and dental anomalies (OMIM:614188, 4/4)
- IRF6: Oligodontia (ORPHA:99798, frequent)
- KAT6B: genitopatellar syndrome (OMIM:606170); Genitopatellar syndrome (ORPHA:85201, frequent)
- KCNH1 (potassium voltage-gated channel subfamily H member 1): Zimmermann-Laband syndrome 1 (OMIM:135500); Temple-Baraitser syndrome (ORPHA:420561, frequent)
- KCTD1: Scalp-ear-nipple syndrome (ORPHA:2036, frequent)
- LAMA3: Laryngo-onycho-cutaneous syndrome (ORPHA:2407, frequent)
- LEF1: Ectodermal dysplasia 17 with or without limb malformations (OMIM:621224, 1/1)
- LETM1 (leucine zipper and EF-hand containing transmembrane protein 1): Wolf-Hirschhorn syndrome (ORPHA:280, frequent)
- LMNA: Hutchinson-Gilford progeria syndrome (ORPHA:740, occasional)
- LONP1: CODAS syndrome (OMIM:600373, 3/7); CODAS syndrome (ORPHA:1458, very frequent)
- LRP6 (LDL receptor related protein 6): Oligodontia (ORPHA:99798, frequent)
- MAU2: Cornelia de Lange syndrome (ORPHA:199, very frequent); Cornelia de Lange syndrome 7 (OMIM:621570, 2/9)
- MMP2: multicentric osteolysis, nodulosis, and arthropathy (OMIM:259600)
- MSX1: Oligodontia (ORPHA:99798, frequent); Hypodontia-dysplasia of nails syndrome (ORPHA:2228, very frequent)
- MYSM1: Congenital progressive bone marrow failure-B-cell immunodeficiency-skeletal dysplasia syndrome (ORPHA:508542, occasional)
- NAA10: Microphthalmia, Lenz type (ORPHA:568, occasional)
- NELFA: Wolf-Hirschhorn syndrome (ORPHA:280, frequent)
- NIPBL: Cornelia de Lange syndrome (ORPHA:199, very frequent); Cornelia de Lange syndrome 1 (OMIM:122470)
- NSD2: Wolf-Hirschhorn syndrome (ORPHA:280, frequent)
- OBSL1: 3M syndrome (ORPHA:2616, frequent); 3M syndrome 2 (OMIM:612921)
- OCRL (OCRL inositol polyphosphate-5-phosphatase): Oculocerebrorenal syndrome of Lowe (ORPHA:534, occasional)
- OSTM1: Autosomal recessive malignant osteopetrosis (ORPHA:667, very frequent)
- P4HB: Cole-Carpenter syndrome (ORPHA:2050, very frequent)
- PAPPA2: Short stature, Dauber-Argente type (OMIM:619489, 4/7)
- PAX9: Oligodontia (ORPHA:99798, frequent)
- PDE4D (phosphodiesterase 4D): Acrodysostosis (ORPHA:950, frequent)
- PDGFRB: acroosteolysis-keloid-like lesions-premature aging syndrome (OMIM:601812, 1/4)
- PIGA: multiple congenital anomalies-hypotonia-seizures syndrome 2 (OMIM:300868, 2/2)
- PIGG: Wolf-Hirschhorn syndrome (ORPHA:280, frequent)
- PIGL: CHIME syndrome (OMIM:280000, 1/2)
- PIK3R1: SHORT syndrome (OMIM:269880, 6/6)
- POLR3A: Wiedemann-Rautenstrauch syndrome (OMIM:264090); Tremor-ataxia-central hypomyelination syndrome (ORPHA:447896, frequent)
- POLR3B (RNA polymerase III subunit B): leukodystrophy, hypomyelinating, 8, with or without oligodontia and/or hypogonadotropic hypogonadism (OMIM:614381, 2/3)
- PORCN (porcupine O-acyltransferase): focal dermal hypoplasia (OMIM:305600)
- PRKACA: Ellis-Van Creveld syndrome (ORPHA:289, occasional)
- PRKACB: Ellis-Van Creveld syndrome (ORPHA:289, occasional)
- PRKAR1A: Acrodysostosis (ORPHA:950, frequent); Acrodysostosis 1 with or without hormone resistance (OMIM:101800)
- PTCH1 (patched 1): Monosomy 9q22.3 syndrome (ORPHA:77301, frequent)
- PTH1R: metaphyseal chondrodysplasia, Jansen type (OMIM:156400, 3/3)
- PTHLH: brachydactyly type E2 (OMIM:613382, occasional)
- RAD21: Cornelia de Lange syndrome (ORPHA:199, very frequent)
- RECQL4: Rothmund-Thomson syndrome type 2 (OMIM:268400, 42/42); Rothmund-Thomson syndrome type 2 (ORPHA:221016, occasional)
- RIC1: Catifa syndrome (OMIM:618761, 3/8)
- RNU5B-1: neurodevelopmental disorder with seizures and joint laxity (OMIM:621302, 1/10)
- RPS6KA3: Coffin-Lowry syndrome (ORPHA:192, occasional)
- RUNX2: Cleidocranial dysplasia (ORPHA:1452, frequent)
- SATB1: KOHLSCHUTTER-TONZ SYNDROME-LIKE (OMIM:619229, 3/25)
- SBDS: Shwachman-Diamond syndrome (ORPHA:811, very rare)
- SEC23A: Craniolenticulosutural dysplasia (ORPHA:50814, very frequent); craniolenticulosutural dysplasia (OMIM:607812, 4/4)
- SEC24D: Cole-Carpenter syndrome (ORPHA:2050, very frequent)
- SEMA3E: CHARGE syndrome (ORPHA:138, frequent)
- SETBP1 (SET binding protein 1): Schinzel-Giedion syndrome (ORPHA:798, occasional)
- SFRP4: Pyle disease (OMIM:265900, 1/4)
- SH3PXD2B: Frank-Ter Haar syndrome (ORPHA:137834, frequent)
- SLC13A5: developmental and epileptic encephalopathy, 25 (OMIM:615905)
- SLC1A2: developmental and epileptic encephalopathy, 41 (OMIM:617105, 1/3)
- SLC29A3 (solute carrier family 29 member 3): Dysosteosclerosis (ORPHA:1782, very frequent)
- SLC39A13: Ehlers-Danlos syndrome, spondylodysplastic type, 3 (OMIM:612350)
- SMARCA4: Coffin-Siris syndrome (ORPHA:1465, frequent)
- SMARCB1: Coffin-Siris syndrome (ORPHA:1465, frequent)
- SMARCC2: Coffin-Siris syndrome (ORPHA:1465, frequent)
- SMARCD1 (SWI/SNF related BAF chromatin remodeling complex subunit D1): Coffin-Siris syndrome (ORPHA:1465, frequent)
- SMARCE1: Coffin-Siris syndrome (ORPHA:1465, frequent)
- SMC1A: Cornelia de Lange syndrome (ORPHA:199, very frequent)
- SMC3: Cornelia de Lange syndrome (ORPHA:199, very frequent)
- SNX10: Autosomal recessive malignant osteopetrosis (ORPHA:667, very frequent)
- SNX14 (sorting nexin 14): autosomal recessive spinocerebellar ataxia 20 (OMIM:616354)
- SOX11: Coffin-Siris syndrome (ORPHA:1465, frequent); intellectual developmental disorder with microcephaly and with or without ocular malformations or hypogonadotropic hypogonadism (OMIM:615866, 1/2)
- SOX4: Coffin-Siris syndrome (ORPHA:1465, frequent)
- SP7: osteogenesis imperfecta type 12 (OMIM:613849, 1/1)
- STAT3: Autosomal dominant hyper-IgE syndrome due to STAT3 deficiency (ORPHA:2314, frequent)
- STX16: Pseudohypoparathyroidism type 1B (ORPHA:94089, frequent)
- SUMO1: Oligodontia (ORPHA:99798, frequent)
- SUOX: isolated sulfite oxidase deficiency (OMIM:272300)
- TCIRG1: Autosomal recessive malignant osteopetrosis (ORPHA:667, very frequent); Dysosteosclerosis (ORPHA:1782, very frequent)
- TGFA: Oligodontia (ORPHA:99798, frequent)
- TGFB1: Camurati-Engelmann disease (ORPHA:1328, occasional)
- THRA: congenital nongoitrous hypothyroidism 6 (OMIM:614450)
- TNFRSF11A: Dysosteosclerosis (ORPHA:1782, very frequent)
- TNFSF11: Autosomal recessive malignant osteopetrosis (ORPHA:667, very frequent)
- TRIP11: Odontochondrodysplasia (ORPHA:166272, frequent); Odontochondrodysplasia 1 (OMIM:184260)
- TRPS1: trichorhinophalangeal syndrome type I (OMIM:190350)
- TWIST2: Barber-Say syndrome (ORPHA:1231, very frequent); Barber-Say syndrome (OMIM:209885, 1/12)
- UBR1: Johanson-Blizzard syndrome (ORPHA:2315, frequent)
- VDR: vitamin D-dependent rickets, type 2A (OMIM:277440)
- WNT10A: Oligodontia (ORPHA:99798, frequent)
- WNT10B: Oligodontia (ORPHA:99798, frequent)
- WNT5A: autosomal dominant Robinow syndrome 1 (OMIM:180700)
- ZEB2: Mowat-Wilson syndrome (OMIM:235730, 15/20); Mowat-Wilson syndrome due to a ZEB2 point mutation (ORPHA:261552, occasional); Mowat-Wilson syndrome due to monosomy 2q22 (ORPHA:261537, occasional)
- ZFX: intellectual developmental disorder, X-linked, syndromic 37 (OMIM:301118, 1/18)
- ZMPSTE24: Hutchinson-Gilford progeria syndrome (ORPHA:740, occasional)

Genes in whose patients this phenotype was looked for and not seen (2):
- TRIO (trio Rho guanine nucleotide exchange factor): intellectual developmental disorder, autosomal dominant 63, with macrocephaly (OMIM:618825, 0/8)
- IKBKG : immunodeficiency 33 (OMIM:300636, 0/1)

Further genes annotated to more specific terms (27):
CTSK, NSD1, TM2D3, ITPR3, NDUFB11, ERCC8, LEMD2, TONSL, RECQL, ERCC1, TBC1D24, CBFB, KCNJ2, PIGF, EDNRA, APC2, MIA3, ADAMTSL1, NPHS1, ATP6V1B2, ERCC4, ANKH, SLC37A4, RAI1, CAMK2B,
TEKT3, ROR2
